Disease: Fine hair
Species: Homo sapiens
Database: DisGeNET, all sources
UMLS: C0423867
Class: Finding

Score 0.1 to 0.3 (69):
BRAF, CBL, CDH3, COL3A1, ERCC2, EZH2, FOXG1, GJA1, GJB2, BRF1, HPD, ITGA3, KRAS, KRT81, KRT83, KRT86, LIG4, SMAD4, MECP2, MSX1, OCRL, PCNT, MAP2K1, MAP2K2, PYCR1,
RMRP, CDKL5, STXBP1, SUOX, TRPS1, NAA10, IKBKG, TP63, EED, SLC7A7, PIGL, GABBR2, SKIC3, MED12, LPAR6, GJB6, EDAR, SPINK5, NTNG1, SATB2, SUZ12, KAT6B, SIN3A, TINF2, SMARCAL1,
RLIM, NBAS, NSUN2, IFT122, GATAD2B, WDR35, ALX4, NSD1, DCAF17, WNT10A, PPP1R15B, IFT43, KRT71, TWIST2, KRT74, EDARADD, KRT25, DSG4, LIPH
